regulation of myosin II filament organization
Homo sapiens, Gene Ontology annotations

Any process that modulates the frequency, rate or extent of the assembly, arrangement of constituent parts, or disassembly of a bipolar filament composed of myosin II molecules.

Identifier: GO:0043519
Synonyms: regulation of myosin II filament organisation
Parent terms: is a regulation of actin cytoskeleton organization; is a regulation of supramolecular fiber organization
Regulates: regulates myosin II filament organization
Aspect: biological process
Evidence codes: IEA electronic annotation

Genes annotated directly (1):
- DAPK3 (death associated protein kinase 3): involved in, IEA
